# telomerase RNA binding

Organism: Saccharomyces cerevisiae S288C
Source: Gene Ontology annotations
Aspect: molecular function
Evidence codes: IBA biological aspect of ancestor; IDA direct assay; IPI physical interaction

Binding to the telomerase RNA template.

Genes annotated directly (2):
- YKU70 (ATP-dependent DNA helicase YKU70): enables, IDA (has input TLC1) PMID:12975323
- YKU80 (ATP-dependent DNA helicase YKU80): enables, IDA (has input TLC1) PMID:12975323

Genes annotated directly: enables, IBA (6):
- NOP10 (snoRNP complex protein NOP10)
- EST2 (telomerase reverse transcriptase)
- EBS1 (Ebs1p)
- ESL1 (Esl1p)
- ESL2 (Esl2p)
- EST1 (Est1p)

Complexes and other annotated entities (1):
- Ku70:Ku80 complex: enables, IPI PMID:29290466

Identifier: GO:0070034
Parent terms: is a RNA binding
